GO term: regulation of cell fate specification
Species: Homo sapiens
Database: Gene Ontology annotations
Description: Any process that mediates the adoption of a specific fate by a cell.
Identifier: GO:0042659
Parent terms: is a regulation of cell fate commitment
Regulates: regulates cell fate specification
Child terms with annotated genes: negative regulation of cell fate specification (3); positive regulation of cell fate specification (2); regulation of mesodermal cell fate specification (3); regulation of endodermal cell fate specification (2); regulation of ectodermal cell fate specification (1); regulation of inner ear auditory receptor cell fate specification (1); regulation of cardiac cell fate specification (1)
Aspect: biological process
Evidence codes: NAS non-traceable author statement

Genes annotated directly (12):
- CHD3 (chromodomain helicase DNA binding protein 3): involved in, NAS PMID:22560079
- CHD4 (chromodomain helicase DNA binding protein 4): involved in, NAS PMID:22560079
- GATAD2A (GATA zinc finger domain containing 2A): involved in, NAS PMID:22560079
- GATAD2B (GATA zinc finger domain containing 2B): involved in, NAS PMID:22560079
- HDAC1 (histone deacetylase 1): involved in, NAS PMID:22560079
- HDAC2 (histone deacetylase 2): involved in, NAS PMID:22560079
- MBD3 (methyl-CpG binding domain protein 3): involved in, NAS PMID:22560079
- MTA1 (metastasis associated 1): involved in, NAS PMID:22560079
- MTA2 (metastasis associated 1 family member 2): involved in, NAS PMID:22560079
- MTA3 (metastasis associated 1 family member 3): involved in, NAS PMID:22560079
- RBBP4 (RB binding protein 4, chromatin remodeling factor): involved in, NAS PMID:22560079
- RBBP7 (RB binding protein 7, chromatin remodeling factor): involved in, NAS PMID:22560079

Complexes and other annotated entities (1):
- MBD3/NuRD nucleosome remodeling and deacetylase complex: involved in, NAS PMID:22560079

Further genes annotated to more specific terms (7):
- DKK1 (dickkopf Wnt signaling pathway inhibitor 1)
- ESRP1 (epithelial splicing regulatory protein 1)
- FGF2 (fibroblast growth factor 2)
- FZD7 (frizzled class receptor 7)
- MESP1 (mesoderm posterior bHLH transcription factor 1)
- SOX17 (SRY-box transcription factor 17)
- WNT3A (Wnt family member 3A)
